detection of triacyl bacterial lipopeptide
Homo sapiens, Gene Ontology annotations

The series of events in which a triacylated bacterial lipoprotein stimulus is received by a cell and converted into a molecular signal. Triacylated bacterial lipoproteins are lipopeptides of bacterial origin containing a nonprotein moiety consisting of three acyl groups.

Identifier: GO:0042495
Synonyms: detection of triacylated bacterial lipoprotein
Parent terms: is a detection of bacterial lipopeptide; is a response to triacyl bacterial lipopeptide
Aspect: biological process
Evidence codes: IDA direct assay

Genes annotated directly (2):
- TLR1 (toll like receptor 1): acts upstream of or within, IDA PMID:19931471
- TLR2 (toll like receptor 2): acts upstream of or within, IDA PMID:19931471
